Organism: Homo sapiens
Source: CellMarker 2.0
Tissue: Undefined
Condition: Primary Central Nervous System Lymphoma

Marker genes (1):
- F8 (coagulation factor VIII): reported as FVIII; experiment (PMID 28415725)

Cell type: Endothelial cell, Undefined, Primary Central Nervous System Lymphoma
Cell Ontology: CL:0000115
Papers: Stat3-positive tumor cells contribute to vessels neoformation in primary central nervous system lymphoma. Oncotarget 2017 (PMID 28415725)
